microRNA set: cyclin-dependent protein serine/threonine kinase regulator activity (GO:0016538)
Species: Rattus norvegicus
Database: miEAA, GO Annotations indirect mature

microRNAs (6):
rno-miR-16-5p, rno-miR-26b-5p, rno-miR-29a-3p, rno-miR-322-5p, rno-miR-34a-5p, rno-miR-98-5p
